Food Anaphylaxis
Homo sapiens, Harmonizome dataset DisGeNET Gene-Disease Associations

Link: https://www.disgenet.org/browser/0/1/0/C0685898
Set type: disease
Association: gene-disease associations curated from genetic association studies
Measurement: genetic association by data aggregation from genome-wide association and other genetic association studies

Genes (9):
NLRP3 IL13 FCGR2B CHIC2 SH2D1A ABL1 APCS MTTP IL33
